Gene list: PMC12464728-HSR2-8-e71283-s008.pdf-372-TFAP2B_TFAP2B
Species: Homo sapiens
Database: Harmonizome dataset Rummagene Transcription Factor Associations 2026
Study: PMC12464728
Set type: transcription factor
Association: gene-transcription factor associations from automated text-mining of biomedical literature
Measurement: association by text-mining

Genes (44):
ZNF706, MYOG, ZNF511, NR2F1, ZNF76, HOXB2, ZHX3, OLIG3, ZBTB7A, ZNF382, ZNF8, ZNF44, ZNF316, ZNF735, NFATC3, KLF3, ZNF619, ZNF215, ZNF239, ZNF121, PRR12, ZNF699, LHX4, TIGD7, ZNF77,
ZNF830, ZNF329, ZNF576, MSX2, ZNF396, SMAD9, ZNF142, TCF15, MLX, CAMTA1, ZNF623, CRX, TIGD5, ZNF766, ZNF471, RFX7, ZNF599, RXRG, SKOR2
